# L-serine transmembrane transporter activity

Organism: Nakaseomyces glabratus CBS 138
Source: Gene Ontology annotations
Aspect: molecular function
Evidence codes: IEA electronic annotation

Enables the transfer of L-serine from one side of a membrane to the other. L-serine is the L-enantiomer of 2-amino-3-hydroxypropanoic acid.

Genes annotated directly (1):
- CAGL0G03619g: enables, IEA

Identifier: GO:0015194
Parent terms: is a L-amino acid transmembrane transporter activity
